GO term: circadian temperature homeostasis
Species: Homo sapiens
Database: Gene Ontology annotations
Description: Any homeostatic process in which an organism modulates its internal body temperature at different values with a regularity of approximately 24 hours.
Identifier: GO:0060086
Synonyms: circadian thermoregulation
Parent terms: is a temperature homeostasis; is a circadian rhythm
Aspect: biological process
Evidence codes: IEA electronic annotation; ISS sequence or structural similarity

Genes annotated directly (3):
- NR1D1 (nuclear receptor subfamily 1 group D member 1): involved in, ISS; IEA
- EGR1 (early growth response 1): involved in, ISS; IEA
- TNFRSF11A (TNF receptor superfamily member 11a): involved in, IEA; ISS PMID:19940926
